DNMT1 (DNA methyltransferase 1)
Homo sapiens, ChEA3 tissue library, cervix

Content: genes co-expressed with the factor in samples of this tissue

Co-expressed genes (300):
NUP188 PACS1 UHRF1 CHAF1A TCOF1 MCM2 BRD4 INTS1 ITPR3 PRRC2B LIG1 RFWD3 MCM5 SMC1A NCKIPSD SNRNP200 DENND1A ILF3 SF1 NCOR2 SMARCA4 DROSHA TIMELESS INCENP MCM7
MED12 UBA1 SEC16A EXOC3 POM121 EDC3 IGHMBP2 SIK1 DNM2 JPH3 CDC42BPB TUBGCP4 MCM4 ARHGAP17 CNOT1 INF2 CRTC1 NAT10 CIT GCN1 DHX37 PITPNM1 ESPL1 PFAS WWC1
RBM10 KIFC3 NUP214 CDK5RAP2 VAC14 E2F1 POLE EP400 EEFSEC URB1 ATP11A VARS1 INPPL1 MFSD12 ULK1 PLCD3 SUPT6H CCDC97 ATXN2L CDK16 NPHP4 ADGRE5 IQGAP3 CAD SND1
SIM2 ADARB1 TEKTIP1 ARHGEF16 GTSE1 FZR1 NCAPG2 MYBL2 TRRAP MTA1 PRRC2A TBCD TRAF2 TYK2 GTPBP1 PDXK TTC7A DAZAP1 HAUS7 PTBP1 KIFC1 HTT RBM14 CCAR2 ORC1
LRP5 PRPF8 GRAMD1B TSC2 FANCA AMBRA1 CC2D1A EHMT1 IPO9 MAFK POM121C XPO6 MOCOS CPSF7 MED24 ATAD3A MKI67 CDAN1 SLC7A1 DTL DOT1L ITGA2B SPAG4 NPRL3 NAA40
CEP72 IGF1R DGKZ EIF3B IPO4 POLD1 CYP2W1 ATP13A1 UPF1 PHGDH JADE2 SRCAP MYC OGG1 RP1-47A17.1 NOC2L SLCO4A1 CPNE7 CCNF NEURL1 SMOC1 KIF21B CLK3 NCAPD2 IMPA2
WDR4 NFATC2IP KIAA1549 USP19 NLE1 ASF1B CSTPP1 SCAP PC GTF2IRD1 RPAP1 SPPL2B NCOA6 CSPG5 GEMIN4 CTD-2318O12.1 UBN1 MTG2 MACROH2A1 CUL4A RPTOR SLC6A9 GPI NOL6 COBL
TRAPPC9 HCFC1 KYAT1 ARHGEF18 CHAF1B FOXM1 TMCO4 FUS DNAAF5 KMT2D MAP4K2 MTOR NBEAL2 RASIP1 PHF8 POLR1A CARS2 GBF1 MLLT1 PTPRF TATDN2 ABCA2 SDHA ZNF142 CSNK1D
THOP1 PHF12 PKN1 NADK UNC13D CRTC3 POLD2 PPIP5K1 OGDH MCM3 SLC1A5 BRD9 MAPT NCAPD3 LAMA5 PRAG1 COL4A5 SHMT2 TRIM28 DIAPH1 SLC12A7 MED14 RNF121 FPGS CS
MISP MTHFD1 ANKRD52 NSD2 GSE1 RP11-551L14.7 WDR25 DOCK6 PPRC1 ASXL1 GCDH USP36 POLG MAP4 PFKP CLUH SLC27A3 CLPB NHSL3 EFTUD2 ARAF GANAB CDHR5 TYRO3 ARMC6
EPAS1 PPP6R1 DENND4B CNNM3 UCN2 RP11-40A7.2 KIF22 TTLL12 SLC19A1 MAML1 P4HTM DCTN1 RP11-22B23.2 PACS2 ZNF592 CDCA2 FANCI AVPI1 RNASEH2A PCK2 AP3D1 RFX7 SLCO1B3 POLR2A TENT4A
CSNK1E URB2 SLC22A13 NUP210 FLII EDC4 PTPN23 ANKLE2 RP11-20L24.1 LONP1 NUDCD3 POU5F1P4 TCEA2 XRCC3 FBLN7 MAP2K5 TNPO2 ZNF335 SHKBP1 NSUN5 XPO7 HACL2 PITPNM2 RPL28 SLC16A8
